Organism: Homo sapiens
Source: GenCC gene-disease validity submissions

Genes (2):
- PTHLH (parathyroid hormone like hormone): supportive (autosomal dominant, Orphanet) PMID:20170896
- HOXD13 (homeobox D13): supportive (autosomal dominant, Orphanet) PMID:12649808

Disease: brachydactyly type E
Identifier: MONDO:0019677
